Organism: Arabidopsis thaliana
Source: Gene Ontology annotations
Aspect: molecular function
Evidence codes: IBA biological aspect of ancestor; IDA direct assay

Genes annotated directly (1):
- TDP1 (tyrosyl-DNA phosphodiesterase-like protein): enables, IDA PMID:20876339; IDA PMID:22214184; IBA

GO term: 3'-tyrosyl-DNA phosphodiesterase activity
Catalysis of the hydrolysis of 3'-phosphotyrosyl groups formed as covalent intermediates (in DNA backbone breakage) between DNA topoisomerase I and DNA.
Identifier: GO:0017005
Parent terms: is a tyrosyl-DNA phosphodiesterase activity
